Organism: Homo sapiens
Source: Enrichr library Elsevier Pathway Collection
Set type: genes taking part in a curated pathway
Resource: http://www.transgene.ru/disease-pathways/

Genes (73):
ATF2 PAK1 MAP2K6 SMURF2 FOS MAPK1 CDKN1A SMAD2 TGFBR2 CCND3 EP300 KLF5 RAC1 CREBBP MAPK3 ELK1 FOXH1 TAB1 BRAF TRAF6 MAP2K1 ROCK1 RHEB SMAD7 MYC
YY1 SKIL RHOA GSK3B LEFTY1 MAP2K2 CDKN2B MAP3K1 PPP2CA CDK4 CITED1 SMAD3 SOS1 AKT1 MAP2K3 PARD6A MAP3K5 CDC42 MTOR SERPINE1 CCND1 PPP3R1 GADD45B XIAP TGFB3
CEBPB TGFB2 TSC2 TGFBR1 GRB2 DAXX FZR1 SHC1 MAP3K7 ZBTB17 TGFB1 PDPK1 CDK1 RPS6 JUN RPS6KB1 SP1 MAP2K4 MAPK14 CCND2 SMAD4 LTBP1 SMAD6

Gene set: TGFB Signaling activation by Blocking of Tumor Suppressors
